Organism: Homo sapiens
Source: MSigDB 2026.2.Hs, GO biological process

Members (10):
AURKB, BCL10, BCL6, CD74, FOXP1, IL2, IRS2, MIF, NOC2L, ORMDL3

Gene set: GOBP_NEGATIVE_REGULATION_OF_B_CELL_APOPTOTIC_PROCESS
negative regulation of B cell apoptotic process
Exact source: GO:0002903
